# NAD+ kinase activity

Organism: Candidozyma auris
Source: Gene Ontology annotations
Aspect: molecular function
Evidence codes: IEA electronic annotation

Catalysis of the reaction: ATP + NAD+ = ADP + H+ + NADP+.

Genes annotated directly (3):
- B9J08_004748: enables, IEA
- CJI97_002316: enables, IEA
- CJI97_004704: enables, IEA

Identifier: GO:0003951
Synonyms: NAD kinase activity
Parent terms: is a kinase activity; is a phosphotransferase activity, alcohol group as acceptor
